# STK31 (serine/threonine kinase 31)

Organism: Homo sapiens
Source: KEA3, PhosphoNetworks.rawKSI library
Content: substrates found on protein microarrays (PhosphoNetworks)

Substrates (30):
- ASAP3 (ArfGAP with SH3 domain, ankyrin repeat and PH domain 3)
- ASPSCR1 (ASPSCR1 tether for SLC2A4, UBX domain containing)
- CNOT10 (CCR4-NOT transcription complex subunit 10)
- CSRP3 (cysteine and glycine rich protein 3)
- ECHS1 (enoyl-CoA hydratase, short chain 1)
- EIF2AK2 (eukaryotic translation initiation factor 2 alpha kinase 2)
- EXOSC7 (exosome component 7)
- EZH1 (enhancer of zeste 1 polycomb repressive complex 2 subunit)
- HDAC3 (histone deacetylase 3)
- HLCS (holocarboxylase synthetase)
- HOXC8 (homeobox C8)
- LIG1 (DNA ligase 1)
- MLX (MAX dimerization protein MLX)
- MRPS23 (mitochondrial ribosomal protein S23)
- MTA1 (metastasis associated 1)
- MYRF (myelin regulatory factor)
- NDUFB4 (NADH:ubiquinone oxidoreductase subunit B4)
- NEK3 (NIMA related kinase 3)
- NEUROD1 (neuronal differentiation 1)
- OTUD7B (OTU deubiquitinase 7B)
- RSBN1 (round spermatid basic protein 1)
- SF3B2 (splicing factor 3b subunit 2)
- SFMBT1 (Scm like with four mbt domains 1)
- SOX10 (SRY-box transcription factor 10)
- TBC1D10B (TBC1 domain family member 10B)
- TOX (thymocyte selection associated high mobility group box)
- UQCRC2 (ubiquinol-cytochrome c reductase core protein 2)
- WDR45B (WD repeat domain 45B)
- ZIC4 (Zic family zinc finger 4)
- ZNF592 (zinc finger protein 592)
